GO term: UDP-galactosyltransferase activity
Species: Caenorhabditis elegans
Database: Gene Ontology annotations
Description: Catalysis of the transfer of a galactose group from UDP-galactose to an acceptor molecule.
Identifier: GO:0035250
Parent terms: is a UDP-glycosyltransferase activity; is a galactosyltransferase activity
Child terms with annotated genes: beta-N-acetylglucosaminylglycopeptide beta-1,4-galactosyltransferase activity (1); N-acetylgalactosaminide beta-1,3-galactosyltransferase activity (12); xylosylprotein 4-beta-galactosyltransferase activity (1); galactosylxylosylprotein 3-beta-galactosyltransferase activity (1); procollagen galactosyltransferase activity (2); tRNA-queuosine(34) galactosyltransferase activity (1)
Aspect: molecular function
Evidence codes: IDA direct assay

Genes annotated directly (1):
- galt-1 (Beta-1,4-galactosyltransferase galt-1): enables, IDA PMID:19858195

Further genes annotated to more specific terms (17):
- bus-22 (uncharacterized protein)
- bus-4 (N-acetylgalactosaminide beta-1,3-galactosyltransferase)
- C02H6.1 (N-acetylgalactosaminide beta-1,3-galactosyltransferase)
- C16D9.6 (N-acetylgalactosaminide beta-1,3-galactosyltransferase)
- C17A2.3 (N-acetylgalactosaminide beta-1,3-galactosyltransferase)
- C38H2.2 (Glycoprotein-N-acetylgalactosamine 3-beta-galactosyltransferase 1)
- D2045.9 (Glycosyltransferase 25 family member)
- E03H4.3 (N-acetylgalactosaminide beta-1,3-galactosyltransferase)
- F13G3.6 (Glycosyltransferase 2-like domain-containing protein)
- F56H6.1 (N-acetylgalactosaminide beta-1,3-galactosyltransferase)
- let-268 (Procollagen-lysine,2-oxoglutarate 5-dioxygenase)
- sqv-2 (Beta-1,3-galactosyltransferase sqv-2)
- sqv-3 (Xylosylprotein 4-beta-galactosyltransferase)
- W09D10.5 (N-acetylgalactosaminide beta-1,3-galactosyltransferase)
- Y38C1AB.1 (N-acetylgalactosaminide beta-1,3-galactosyltransferase)
- Y38C1AB.5 (N-acetylgalactosaminide beta-1,3-galactosyltransferase)
- ZC250.2 (N-acetylgalactosaminide beta-1,3-galactosyltransferase)
